GO term: negative regulation of inner ear auditory receptor cell differentiation
Species: Rattus norvegicus
Database: Gene Ontology annotations
Description: Any process that stops, prevents, or reduces the frequency, rate or extent of auditory hair cell differentiation.
Identifier: GO:0045608
Synonyms: down regulation of auditory receptor cell differentiation; down-regulation of auditory receptor cell differentiation; downregulation of auditory receptor cell differentiation; negative regulation of auditory hair cell differentiation
Parent terms: is a negative regulation of epidermal cell differentiation; is a regulation of inner ear auditory receptor cell differentiation; is a negative regulation of inner ear receptor cell differentiation
Regulates: negatively regulates inner ear auditory receptor cell differentiation
Aspect: biological process
Evidence codes: ISO sequence orthology

Genes annotated directly: acts upstream of or within, ISO (4):
- Hes5 (hes family bHLH transcription factor 5)
- Dll1 (delta like canonical Notch ligand 1)
- Notch1 (notch receptor 1)
- Hes1 (hes family bHLH transcription factor 1)
